Organism: Mus musculus
Source: Alliance of Genome Resources disease annotations
Evidence codes: IEA electronic annotation; TAS traceable author statement

Associated genes (1):
- Six3 (sine oculis-related homeobox 3): implicated, TAS (Six3<tm1Gco>) PMID:12569128; TAS (Six3<tm3Gco>) PMID:18694563; TAS (Six3<tm4(cre/ERT2)Gco>) PMID:18694563 | implicated via orthology, IEA based on SIX3 (Hsa)

Disease: holoprosencephaly 2
A holoprosencephaly that has material basis in mutation in the homeobox-containing SIX3 gene on chromosome 2p21.
Identifier: DOID:0110872
Synonyms: HPE2
Parent terms: is a autosomal dominant disease; is a holoprosencephaly
